NAPEPLD (Homo sapiens): relations recorded in curated interaction databases

NAPEPLD interacts with CLEC4M (BioGRID) [PMID 33961781]; DDX39A (BioGRID) [PMID 32393512]; DISC1 (IntAct) [PMID 31413325]; PPP1CC (BioGRID) [PMID 23080069].